# Gatad2a (GATA zinc finger domain containing 2A)

Organism: Mus musculus
Source: DoRothEA, low-confidence levels D and E
Confidence scale: A (highest, curated) to E (lowest, predicted from motifs or co-expression)

Confidence E, negative mode of regulation (962):
1810055G02Rik 5031439G07Rik Aagab Aamp Abce1 Abcf1 Abcf2 Abl1 Abl2 Acadm Actg1 Actn4 Acvr1b Adam15 Adat3 Adgrg1 Adi1 Adrm1 Aen Agfg1 Agl Agpat5 Aifm2 Akirin2 Akt1
Aldh6a1 Alkbh2 Alyref Alyref2 Alyreffm1 Amd1 Amd2 Angptl4 Ankle2 Ankrd11 Anxa2 Ap3d1 Ap5b1 Apex2 Aph1a Apmap Arel1 Arf1 Arf3 Arf5 Arf6 Arfgap3 Arfip2 Arhgap23 Arhgdia
Arl8a Arpc1b Arpc4 Arpc5l Asb6 Ascc2 Asphd2 Atad3a Atf5 Atp13a1 Atp13a3 Atp6v0a1 Atp6v0a2 Atp6v0b Atpaf1 Atxn7l3 Axin1 B4galt1 B4galt3 B4galt5 B4gat1 Bach1 Bag3 Bag6 Bap1
Bax Baz1a Bcar1 Bccip Bckdhb Bcl3 Bcr Bend3 Bid Bin3 Bloc1s4 Bmal2 Bms1 Bop1 Bphl Brd4 Brix1 Brms1 Brpf1 Btbd8 Btd Bud23 Bysl Bzw1 Bzw2
C2cd5 Camsap1 Camta2 Cap1 Capn15 Capza1 Capza1b Carm1 Cars1 Cbarp Cbfb Cc2d2a Ccar2 Ccdc124 Ccdc86 Ccdc9 Ccndbp1 Ccnk Cct2 Cct6a Cd2bp2 Cd44 Cdc37 Cdc42bpb Cdc42ep1
Cdc7 Cdk11b Cdk16 Cdk2 Cdv3 Cebpg Cemip2 Cenpb Cep170b Cetn3 Cfl1 Chaf1b Chd1l Chd7 Cherp Chfr Chic2 Chmp1a Chmp4b Chpf2 Ciao2b Ciapin1 Cic Clcf1 Clec16a
Clic1 Clptm1l Cltb Cluh Cmbl Cmip Cmtm6 Cnot12 Cnot9 Col4a2 Cotl1 Cox11 Cpsf4 Creb3 Csnk1d Csnk1g2 Ctdp1 Ctps1 Cttn Ctu2 Cybc1 Cyp27b1 Cyp39a1 Dapk3 Daxx
Dazap1 Dbn1 Dcaf13 Dcaf15 Dcun1d5 Ddx19a Ddx19b Ddx21 Ddx23 Ddx31 Ddx39a Ddx41 Ddx49 Ddx51 Ddx54 Degs1 Degs1l Desi1 Dgkd Dhx15 Dhx30 Dhx33 Dhx37 Diaph1 Dkc1
Dlgap4 Dnajb11 Dnajc1 Dnajc19 Dnajc2 Dnajc5 Dnm2 Dnmt1 Dohh Dot1l Dph2 Dph5 Dpm2 Dram1 Dsg3 Dus1l Dus3l Dusp19 Dusp23 Dusp7 E2f3 E2f4 Eaf1 Ebna1bp2 Ece1
Ece2 Edem1 Efhd2 Eftud2 Ehd4 Ehmt1 Eif2ak3 Eif2s2 Eif3b Eif4a3 Eif4a3l1 Eif4a3l2 Eif4g1 Eif5a Eif5b Eif6 Elf4 Elk1 Ell Eloc Emc8 Emg1 Eml3 Eml4 Eno1
Eno1b Entpd4 Entpd4b Entpd7 Eola1 Epha2 Epop Ern1 Ero1a Esrra Etf1 Etv6 Exosc4 Fads3 Faf2 Fam20c Fam89a Fam91a1 Farp2 Farsa Farsb Fasn Fbl Fbrs Fjx1
Fkbp11 Fkbp1a Fkrp Flad1 Flii Flot1 Fmo4 Fndc3b Fndc4 Fosl1 Foxk2 Frmd8 Ftsj1 Furin G3bp1 Gak Galnt2 Galnt2l Gars1 Gart Gch1 Gclm Gcn1 Gipc1 Git1
Glrx3 Gmeb2 Gmppb Gnai2 Gnb2 Gng5 Gnl2 Gnl3 Gnpnat1 Golga3 Gorasp1 Gorasp2 Gosr2 Gpat4 Gpatch4 Gpn2 Gpr3 Gramd1a Gramd4 Grk6 Grwd1 Gsk3a Gspt1 Gtf2h5 Gtpbp1
Gtpbp2 Gtpbp4 H13 Hdac7 Hdgf Heatr1 Helz2 Hgs Hibadh Hira Hivep3 Hk1 Hmga1 Hmga1b Hmgcl Hmgn3 Hmgxb3 Hnmt Hnrnpa0 Hnrnpab Hnrnpf Hnrnpm Hprt1 Hsf1 Hspa14
Hspa5 Hspa9 Idh3a Ifi208 Ifi213 Ifi214 Ifngr1 Ifngr2 Ifrd2 Iftap Igbp1 Il15ra Il17ra Il1rap Il4ra Ilf2 Ilf3 Imp4 Ino80 Ints5 Ipo4 Ippk Irak1 Irak2 Isg20l2
Itga5 Itpkc Katnb1 Kbtbd3 Kcnj14 Kcnk1 Kctd10 Kctd5 Kdm2a Kdsr Khsrp Klf16 Klhdc9 Klhl18 Klhl25 Kmt2b Kpna1 Kpna2 Kpna6 Kxd1 Lactb Larp4b Ldlr Ldlrad3 Letm1
Limk1 Limk2 Lipg Lmna Lmnb2 Lonp1 Lrp8 Lrrc41 Lrrc42 Lrrc59 Lrrc8a Lsg1 Lsm12 Ltbr Ltv1 Lyar Lyn Lypla2 Lyplal1 Macroh2a1 Mad2l2 Mafg Mak16 Manf Maob
Map1s Map2k3 Map3k6 Map7d1 Mapk7 Mapkapk2 Marchf3 Mark2 Mark4 Mars1 Mcmbp Med15 Med26 Med27 Metrnl Mettl1 Mettl25 Mex3a Mfhas1 Mfn2 Mfsd12 Mgat1 Micall1 Midn Mier2
Mif Mindy1 Mlf2 Mllt1 Mlxip Mnt Mocos Mocs2 Mpzl1 Mrpl14 Mrpl4 Mrps12 Mrtfa Mrto4 Msn Mt2 Mta2 Mtch1 Mthfd1l Mvp Mybbp1a Myd88 Mydgf Myo1e Myo1g
Myo9b Nacc1 Nadk Nampt Nans Nat10 Ncln Ndufb5 Nectin2 Nelfa Nfkb1 Nfkbib Nfkbie Nfu1 Nherf1 Nhp2 Niban2 Nifk Nip7 Nipa2 Nkiras2 Nle1 Nln Nme1 Nnmt
Nob1 Noc2l Noc4l Nol10 Nol6 Nolc1 Nop14 Nop56 Nop58 Npc1 Nploc4 Npm3 Nr2c2ap Nras Nrbf2 Nsmf Nsun2 Nt5dc1 Ntmt1 Nucleolin Nudt7 Numbl Nup153 Nup188 Nup50
Nup50l Nup88 Nup93 Nup98 Nus1 Nxt1 Obsl1 Odc1 Ogfod1 Oma1 Orai1 Osgepl1 Osmr Pa2g4 Pabpc4 Pafah1b2 Paip2b Pak1ip1 Patl1 Pcbp1 Pcnx3 Pcyox1 Pdcd11 Pde12 Pdf
Pea15a Pes1 Pfdn2 Pgam5 Pgk1 Pgp Phc2 Phf5a Phkb Phrf1 Pi4k2a Pigp Pigw Pim1 Pim3 Pinx1 Pisd Pitpna Pitpnb Pitpnm1 Pitpnm2 Plekhb2 Plekhm1 Plekhm2 Plk3
Pmm2 Pno1 Pnp Pnp2 Poldip2 Pole3 Polr1a Polr1c Polr2a Polr3d Polr3e Pom121 Por Ppan Ppard Ppfia1 Ppm1g Ppme1 Ppp1ca Ppp1r14b Ppp1r18 Ppp1r9b Ppp4c Ppp6r1 Pprc1
Prcc Prdm4 Prelid1 Prickle3 Primpol Prkd2 Prmt2ip Proser1 Prpf19 Prpf4 Prr7 Prrc2a Psmb2 Psmc4 Psmd11 Psmd12 Psmd3 Psmd7 Psme3 Psmg1 Ptbp1 Ptbp3 Ptges2 Ptma Ptpn1
Ptpn23 Ptrh2 Pttg1ip Puf60 Pum3 Pus1 Pus7 Pvr Qsox2 R3hdm4 Rab11fip5 Rab1a Rab35 Rab43 Rab5c Rab8a Rabggtb Rad23a Rai1 Ran Ranbp1 Rangap1 Rapgef1 Rara Rasa3
Rbbp8 Rbm15b Rbm17 Rbm42 Rbm8a Rbm8a2 Rcc1 Rcc2 Rela Relb Rell2 Relt Rexo1 Rfc2 Rftn2 Rgn Rhbdd2 Rhbdf2 Rhog Rin1 Riok1 Ripk1 Rmc1 Rmnd1 Rnaseh1
Rnf126 Rnf149 Rnf24 Rnf4 Rnh1 Rnps1 Rpl22l1 Rpl36al Rps2 Rps6ka4 Rrbp1 Rrp1 Rrp12 Rrp1b Rrp36 Rrp7a Rrp9 Rrs1 Runx1 Ruvbl1 S100a16 Sack1g Samd4b Sars1 Sart1
Sbno2 Scaf1 Scaf4 Scamp4 Sco2 Scrn3 Scyl1 Sdcbp2 Sdhaf4 Sec13 Sec14l2 Sec16a Sec24a Sec61a1 Sec61b Seh1l Selenbp1 Selenbp2 Selenoi Selenos Sema3f Sema4b Senp3 Septin9 Serpinb8
Sesn2 Set Sf3b2 Sf3b4 Sgta Sh2b2 Sh3bgrl3 Sh3bp2 Sh3gl1 Sh3rf1 Sh3rf3 Shb Shc1 Shisa5 Sirpa Sirpb1a Sirpb1b Sirpb1c Slc10a3 Slc11a2 Slc12a7 Slc16a3 Slc1a5 Slc20a1 Slc25a22
Slc25a32 Slc25a44 Slc27a4 Slc35a2 Slc35a4 Slc35b1 Slc35c1 Slc35f2 Slc35f6 Slc39a1 Slc3a2 Slc50a1 Slc52a2 Slc71a2 Slc72a1 Slc7a1 Slc7a5 Slc8b1 Slc9a1 Slco4a1 Smarca4 Smim12 Smim20 Smim30 Smurf1
Smyd5 Snrpa1 Snrpd1 Snrpf Soat1 Socs4 Spata2 Spata2l Spen Sphk1 Spred3 Spsb1 Sra1 Src Srm Srpk1 Srpra Srrt Srsf4 Srsf9 Ssh1 Ssrp1 Ssu72 St3gal1 Stat3
Stk40 Strn4 Stxbp2 Suclg2 Surf4 Surf6 Susd6 Syngr2 Syvn1 Szrd1 Taf1d Tagln2 Tap1 Tars1 Tax1bp3 Tbc1d10b Tbc1d2 Tbc1d22b Tbc1d25 Tbc1d30 Tbl2 Tbl3 Tbrg4 Tcaf1 Tcaim
Tcf3 Tdg Tead4 Tet3 Tfe3 Tgif1 Thoc6 Ticam1 Timm50 Timm8a1 Tinf2 Tlcd3a Tle3 Tlnrd1 Tm9sf1 Tmbim1 Tmed9 Tmem11 Tmem127 Tmem147 Tmem165 Tmem184b Tmem185b Tmem208 Tmem214
Tnfaip1 Tnfrsf12a Tnfrsf1a Tnip1 Tnip2 Tomm34 Tomm40 Top1 Tor3a Tox4 Trabd Traf3 Traf7 Trappc14 Trib3 Trim11 Trim26 Trim62 Trim8 Triqk Trmt6 Trmt61a Trp53 Trpc4ap Tsr1
Ttll12 Ttyh3 Tuba1c Tubb4b Tulp4 Twnk Txlna Txndc11 Tymp U2af2 Ubald1 Ubald2 Ubap1 Ubap2l Ubash3b Ube2j1 Ube2j2 Ube2m Ube2o Ubqln1 Ubtd1 Ubtf Uchl3 Uchl4 Uck2
Upp1 Uqcrb Urb1 Urb2 Usb1 Usp10 Usp7 Utp15 Utp18 Utp4 Vars1 Vasp Vcp Vdr Vipas39 Vps16 Vps37b Vps37c Vps41 Vsig10 Wars1 Washc3 Wdr1 Wdr4 Wdr43
Wdr45b Wdr46 Wdr55 Wdr74 Wiz Xpnpep1 Xpo5 Xpo6 Yars1 Ydjc Yes1 Ykt6 Yrdc Ythdf1 Ythdf2 Ywhah Zbed4 Zbtb7a Zc3h18 Zcwpw2 Zdhhc18 Zdhhc5 Zdhhc9 Zfand3 Zfp513
Zfp593 Zfp598 Zfp672 Zfp787 Zmiz1 Znfx1 Znrd2 Znrf2 Zpr1 Zswim4 Zup1 Zyx
